increased susceptibility to age-related hepatic steatosis
Mus musculus, Mouse Genome Informatics, Mammalian Phenotype annotations of single-gene genotypes

more likely than normal to develop hepatic steatosis that is progressive with age

Identifier: MP:0031271
Synonyms: decreased resistance to age-related hepatic steatosis; increased susceptibility to age-related fatty liver development; reduced resistance to age-related hepatic steatosis
Parent terms: is a increased susceptibility to hepatic steatosis

Genes whose perturbation gives this phenotype (2):
- Clspn (claspin): Clspn<tm1(KOMP)Vlcg>/Clspn<+> PMID:36240068
- Creld2 (cysteine-rich with EGF-like domains 2): Creld2<tm1.1Emass>/Creld2<tm1.1Emass> PMID:34549824
